GO term: positive regulation of protein localization to cell cortex
Species: Homo sapiens
Database: Gene Ontology annotations
Description: Any process that activates or increases the frequency, rate or extent of protein localization to cell cortex.
Identifier: GO:1904778
Synonyms: positive regulation of protein localisation to cell cortex; up regulation of protein localisation to cell cortex; up regulation of protein localization to cell cortex; up-regulation of protein localisation to cell cortex; up-regulation of protein localization to cell cortex; upregulation of protein localisation to cell cortex
Parent terms: is a positive regulation of protein localization to cell periphery; is a regulation of protein localization to cell cortex
Regulates: positively regulates protein localization to cell cortex
Child terms with annotated genes: positive regulation of protein localization to actin cortical patch (1)
Aspect: biological process
Evidence codes: IMP mutant phenotype

Genes annotated directly (5):
- EPB41 (erythrocyte membrane protein band 4.1): involved in, IMP PMID:23870127
- EPB41L2 (erythrocyte membrane protein band 4.1 like 2): involved in, IMP PMID:23870127
- GNAI1 (G protein subunit alpha i1): involved in, IMP PMID:22327364; IMP PMID:23027904; IMP PMID:26766442
- GPSM2 (G protein signaling modulator 2): involved in, IMP PMID:22327364; IMP PMID:23027904; IMP PMID:23870127
- NUMA1 (nuclear mitotic apparatus protein 1): involved in, IMP PMID:22327364; IMP PMID:23027904; IMP PMID:23870127; IMP PMID:23921553; 2 more

Further genes annotated to more specific terms (1):
PPP1R9B
